microRNA set: Tbc1d2b
Species: Mus musculus
Database: miEAA, miRTarBase mature

microRNAs (4):
- mmu-miR-743a-3p
- mmu-miR-743b-3p
- mmu-miR-3969
- mmu-miR-340-5p
